Organism: Homo sapiens
Source: Enrichr library BioPlex 2017
Set type: proteins that physically interact with the named protein or belong to its complex
Resource: http://bioplex.hms.harvard.edu/

Genes (31):
ZNF22 RSBN1 MDK ZC3H3 CLEC3A CCDC59 NPM1 ZBTB48 RPL7 E4F1 DHX8 RPS14 DRICH1 MRPL10 RPS7 RPL14 BHLHA15 ZNF490 RBM4 RBM34 NAP1L1 ZNF71 MRPS30 SET H1-1
RPL37A RPL10A IKZF5 CDX1 PDGFB H1-6

Gene list: RPL36AL
